# PMC3097115__F5

Organism: Homo sapiens
Source: Harmonizome dataset PFOCR Pathway Figure Associations 2023
Set type: pathway

PRP-17 and the pre-mRNA splicing pathway are preferentially required for the proliferation versus meiotic development decision and germline sex determination in Caenorhabditis elegans (Pathway Figure Optical Character Recognition, )

Genes (29):
SF3A1 RNF113A PUF60 RBM22 SF1 BUD31 SYF2 RNPS1 ZMAT2 LSM2 SNRPB2 PPWD1 TFIP11 CPSF6 SF3B4 SNRPA1 LSM7 U2AF2 RBMX2 CACTIN LSM5 DDX23 HTATSF1 KIN SF3B3
SF3B1 SART1 SF3A3 YJU2

Study: PMC3097115
Link: https://pfocr.wikipathways.org/figures/PMC3097115__F5.html
